miR-371-5p
Homo sapiens, TargetScan Human 7.2

Method: predicted from conserved seed matches in 3' UTRs; 8mer sites are usually the strongest, then 7mer-m8 and 7mer-A1

Predicted targets whose best site is 7mer-a1 (141):
- ACSL3 (acyl-CoA synthetase long chain family member 3)
- AGO1 (argonaute RISC component 1)
- ANKRD45 (ankyrin repeat domain 45)
- ARAP2 (ArfGAP with RhoGAP domain, ankyrin repeat and PH domain 2)
- ASB6 (ankyrin repeat and SOCS box containing 6)
- ATP2B2 (ATPase plasma membrane Ca2+ transporting 2)
- BAHD1 (bromo adjacent homology domain containing 1)
- BLOC1S5 (biogenesis of lysosomal organelles complex 1 subunit 5)
- BPNT2 (3'(2'), 5'-bisphosphate nucleotidase 2)
- C1orf52 (chromosome 1 open reading frame 52)
- C2orf69 (chromosome 2 open reading frame 69)
- C3orf80 (chromosome 3 open reading frame 80)
- CACNG4 (calcium voltage-gated channel auxiliary subunit gamma 4)
- CAND1 (cullin associated and neddylation dissociated 1)
- CASZ1 (castor zinc finger 1)
- CCDC171 (coiled-coil domain containing 171)
- CHD7 (chromodomain helicase DNA binding protein 7)
- CLSPN (claspin)
- CNOT7 (CCR4-NOT transcription complex subunit 7)
- CNPY3 (canopy FGF signaling regulator 3)
- COL1A1 (collagen type I alpha 1 chain)
- COL8A1 (collagen type VIII alpha 1 chain)
- COLEC10 (collectin subfamily member 10)
- COX15 (cytochrome c oxidase assembly factor COX15)
- CPLANE1 (ciliogenesis and planar polarity effector complex subunit 1)
- CREBZF (CREB/ATF bZIP transcription factor)
- CUL3 (cullin 3)
- CYLD (CYLD lysine 63 deubiquitinase)
- DCP2 (decapping mRNA 2)
- DDI2 (DDI proteasomal shuttling factor 2)
- DIAPH2 (diaphanous related formin 2)
- DLG4 (discs large MAGUK scaffold protein 4)
- DLGAP3 (DLG associated protein 3)
- DNAL1 (dynein axonemal light chain 1)
- DYRK3 (dual specificity tyrosine phosphorylation regulated kinase 3)
- EEF1A1 (eukaryotic translation elongation factor 1 alpha 1)
- ELOVL6 (ELOVL fatty acid elongase 6)
- ELOVL7 (ELOVL fatty acid elongase 7)
- ERP29 (endoplasmic reticulum protein 29)
- FBXL3 (F-box and leucine rich repeat protein 3)
- FRK (fyn related Src family tyrosine kinase)
- GCA (grancalcin)
- GLG1 (golgi glycoprotein 1)
- GLUD2 (glutamate dehydrogenase 2)
- GOSR1 (golgi SNAP receptor complex member 1)
- GPR180 (G protein-coupled receptor 180)
- GPX3 (glutathione peroxidase 3)
- GSE1 (Gse1 coiled-coil protein)
- HDAC1 (histone deacetylase 1)
- HMGN2 (high mobility group nucleosomal binding domain 2)
- HNRNPA3 (heterogeneous nuclear ribonucleoprotein A3)
- HOXC8 (homeobox C8)
- KDM3A (lysine demethylase 3A)
- KMT5B (lysine methyltransferase 5B)
- KREMEN1 (kringle containing transmembrane protein 1)
- KRIT1 (KRIT1 ankyrin repeat containing)
- KRR1 (KRR1 small subunit processome component)
- LIN52 (lin-52 DREAM MuvB core complex component)
- LPAR3 (lysophosphatidic acid receptor 3)
- LPP (LIM domain containing preferred translocation partner in lipoma)
- MALT1 (MALT1 paracaspase)
- MARCKS (myristoylated alanine rich protein kinase C substrate)
- METAP1 (methionyl aminopeptidase 1)
- MME (membrane metalloendopeptidase)
- MMP16 (matrix metallopeptidase 16)
- MORN4 (MORN repeat containing 4)
- MRPS30 (mitochondrial ribosomal protein S30)
- NAA40 (N-alpha-acetyltransferase 40, NatD catalytic subunit)
- NAA50 (N-alpha-acetyltransferase 50, NatE catalytic subunit)
- NAV1 (neuron navigator 1)
- NDFIP1 (Nedd4 family interacting protein 1)
- NECAB1 (N-terminal EF-hand calcium binding protein 1)
- PAPSS2 (3'-phosphoadenosine 5'-phosphosulfate synthase 2)
- PCLAF (PCNA clamp associated factor)
- PDAP1 (PDGFA associated protein 1)
- PHLPP2 (PH domain and leucine rich repeat protein phosphatase 2)
- PIMREG (PICALM interacting mitotic regulator)
- PIP4K2B (phosphatidylinositol-5-phosphate 4-kinase type 2 beta)
- PKNOX2 (PBX/knotted 1 homeobox 2)
- PLEKHG1 (pleckstrin homology and RhoGEF domain containing G1)
- POC1B-GALNT4 (POC1B-GALNT4 readthrough)
- POPDC1 (popeye domain cAMP effector 1)
- PSTPIP2 (proline-serine-threonine phosphatase interacting protein 2)
- PTEN (phosphatase and tensin homolog)
- QPCT (glutaminyl-peptide cyclotransferase)
- QTMAN (queuosine-tRNA mannosyltransferase)
- RAB11A (RAB11A, member RAS oncogene family)
- RAB33B (RAB33B, member RAS oncogene family)
- RAP2B (RAP2B, member of RAS oncogene family)
- RBM7 (RNA binding motif protein 7)
- RIMKLB (ribosomal modification protein rimK like family member B)
- RLIM (ring finger protein, LIM domain interacting)
- RNF11 (ring finger protein 11)
- RNF150 (ring finger protein 150)
- ROCK1 (Rho associated coiled-coil containing protein kinase 1)
- RPRD2 (regulation of nuclear pre-mRNA domain containing 2)
- SCAMP1 (secretory carrier membrane protein 1)
- SENP6 (SUMO specific peptidase 6)
- SFR1 (SWI5 dependent homologous recombination repair protein 1)
- SH3BGRL2 (SH3 domain binding glutamate rich protein like 2)
- SH3D19 (SH3 domain containing 19)
- SHH (sonic hedgehog signaling molecule)
- SIKE1 (suppressor of IKBKE 1)
- SLC16A13 (solute carrier family 16 member 13)
- SLC23A2 (solute carrier family 23 member 2)
- SLC36A1 (solute carrier family 36 member 1)
- SLC41A1 (solute carrier family 41 member 1)
- SLC4A1AP (solute carrier family 4 member 1 adaptor protein)
- SLC7A1 (solute carrier family 7 member 1)
- SMAD7 (SMAD family member 7)
- SNIP1 (Smad nuclear interacting protein 1)
- SOX4 (SRY-box transcription factor 4)
- SSBP2 (single stranded DNA binding protein 2)
- SSX2IP (SSX family member 2 interacting protein)
- STRIP2 (striatin interacting protein 2)
- STXBP4 (syntaxin binding protein 4)
- SURF4 (surfeit 4)
- SYT11 (synaptotagmin 11)
- TENM4 (teneurin transmembrane protein 4)
- THOC3 (THO complex subunit 3)
- THRA (thyroid hormone receptor alpha)
- TKT (transketolase)
- TMEM33 (transmembrane protein 33)
- TPT1 (tumor protein, translationally-controlled 1)
- TRERF1 (transcriptional regulating factor 1)
- TRIM13 (tripartite motif containing 13)
- TSLIG2 (tRNA splicing ligase complex subunit 2)
- UBE2V2 (ubiquitin conjugating enzyme E2 V2)
- UBTD2 (ubiquitin domain containing 2)
- UTP6 (UTP6 small subunit processome component)
- UVRAG (UV radiation resistance associated)
- VMP1 (vacuole membrane protein 1)
- VPS37A (VPS37A subunit of ESCRT-I)
- XXYLT1 (xyloside xylosyltransferase 1)
- YAF2 (YY1 associated factor 2)
- YIPF6 (Yip1 domain family member 6)
- YPEL2 (yippee like 2)
- ZBTB14 (zinc finger and BTB domain containing 14)
- ZBTB7A (zinc finger and BTB domain containing 7A)
- ZC3H6 (zinc finger CCCH-type containing 6)
- ZNF281 (zinc finger protein 281)

Predicted targets whose best site is 7mer-m8 (106):
KCNJ6, SUFU, MAP3K1, PPTC7, ABHD15, SCN2A, COL9A1, MYCBP2, BFAR, PRPF38B, KDM5A, NPFFR1, RELCH, HACE1, UBE2G1, STAT3, ATG13, MTA2, PRP4K, RASAL2, CSNK1A1, KMT2D, PLXND1, NOVA2, R3HDM2,
BUB3, CALU, SMC6, EPN1, FAM107B, GPD2, CFL2, MED9, CDC6, PBX1, RRAGD, ICE2, ENDOD1, ATP1A2, HELZ, CDK12, ZC3H12D, BCORL1, PDE12, SWAP70, PTBP2, FURIN, CYP4F11, PCDH17, PDE10A,
ATG14, DGKG, EEF2K, TRNP1, PTRH2, ZNF366, KPNA4, WBP11, NABP1, CNOT2, SCRN1, HACD3, ZBTB34, MSRB3, SRSF7, BCLAF1, HRH4, FGFRL1, SRPK2, CNOT6, BTF3L4, TIFAB, SH3BP5L, CDC25A, SRRM1,
GLRX2, MYCN, SCN1A, MTERF1, CHST11, LEF1, HTRA1, SKP1, OTP, CCDC117, SRCAP, DNAJB1, KDM6A, CRIP2, ELK4, MIOS, LMTK1, UBE2J1, PKDCC, DLEU1, PKMYT1, ZFP36L2, SHROOM3, SYNCRIP, CAMK2G,
LAMTOR3, PURB, ARID5B, NUAK1, ZNF652, RNF115

Predicted targets whose best site is 8mer (162):
ABHD18 ABHD2 ACVR1B AMIGO1 ANKS1B APTX AQR ARPIN ASB4 ASCC1 BECN1 BTG3 C8orf88 CADM2 CALCRL CALHM5 CCDC144A CCNL1 CCNY CDC40 CDC42EP3 CDC42SE1 CDC73 CEBPZOS CELF1
CELF2 CERK CITED2 CLSTN2 COA3 CPEB4 CRYAA CSRNP3 CTDSPL2 CTNNA3 DAB1 DCAF12 DNAH9 ELP1 ENOPH1 EPM2AIP1 EPS15 ETV1 ETV5 EVI2A FAM149B1 FAR2 FARSB FBXL20 FLI1
FOXK1 FRRS1L FTO GMFB GOLGA7 GPR75 GPRIN3 GTF2H3 GTPBP8 HNRNPLL HSPA2 IKZF3 ITGB8 KAT7 KHDC4 KIAA0232 KIF3B KYAT3 LARS2 LDAH LDB1 LRRC20 MACROD2 MAPK1IP1L MED29
MN1 MSL2 NDE1 NEGR1 NETO1 NEUROD1 NEXMIF NRF1 NUDT5 OCLN OTUD7B PAH PAIP2B PAK3 PANK3 PCDH8 PKP4 POU6F2 PPP4R3A PRRC2B PSMA4 PSMC6 RABEP1 RBM11 RCAN2
RER1 REXO1 RNF141 RPS6KA2 RSBN1L RTN3 RYK SAE1 SCRG1 SDC2 SEC23A SET SIAH2 SLC16A10 SLC16A7 SLC25A33 SLC60A1 SLF2 SMIM21 SOCS5 SORCS1 SOX2 SPRYD7 SPTBN1 SRSF12
SRSF3 SRSF9 STK40 SUGT1 SVBP SYNJ2BP TBCEL TEAD1 TENT5C TGFB2 TIMD4 TMED4 TMEM106B TMEM185B TPR TRAPPC10 TRIP4 TRMT2A TSHR TSPAN31 TSPYL1 TSPYL4 UBFD1 VPS35 WDR37
XIAP YIPF4 ZBTB24 ZBTB37 ZBTB41 ZFHX3 ZKSCAN1 ZKSCAN8 ZNF516 ZNF641 ZNF644 ZNRF1
